microRNA set: Signaling of Hepatocyte Growth Factor Receptor
Species: Homo sapiens
Database: miEAA, miRPathDB WikiPathways mature

microRNAs (82):
hsa-miR-101-3p hsa-miR-105-5p hsa-miR-106b-3p hsa-miR-1178-3p hsa-miR-1255a hsa-miR-1255b-5p hsa-miR-125a-5p hsa-miR-126-3p hsa-miR-1268a hsa-miR-1268b hsa-miR-132-3p hsa-miR-135a-5p hsa-miR-139-5p hsa-miR-142-5p hsa-miR-143-3p hsa-miR-155-5p hsa-miR-181a-5p hsa-miR-196b-3p hsa-miR-199a-3p hsa-miR-19a-3p hsa-miR-200a-3p hsa-miR-200c-3p hsa-miR-203a-3p hsa-miR-203a-5p hsa-miR-206
hsa-miR-21-3p hsa-miR-214-3p hsa-miR-221-3p hsa-miR-223-3p hsa-miR-23b-3p hsa-miR-27a-3p hsa-miR-28-5p hsa-miR-29a-3p hsa-miR-29b-3p hsa-miR-29c-3p hsa-miR-3065-5p hsa-miR-30a-5p hsa-miR-30c-5p hsa-miR-31-3p hsa-miR-31-5p hsa-miR-3134 hsa-miR-33a-5p hsa-miR-33b-5p hsa-miR-34a-3p hsa-miR-34a-5p hsa-miR-34b-3p hsa-miR-371b-3p hsa-miR-378a-3p hsa-miR-422a hsa-miR-425-5p
hsa-miR-4261 hsa-miR-429 hsa-miR-433-3p hsa-miR-449a hsa-miR-4632-3p hsa-miR-4675 hsa-miR-4720-3p hsa-miR-4741 hsa-miR-4799-5p hsa-miR-4804-3p hsa-miR-490-5p hsa-miR-492 hsa-miR-494-3p hsa-miR-497-5p hsa-miR-5000-5p hsa-miR-5089-3p hsa-miR-541-5p hsa-miR-543 hsa-miR-550a-3p hsa-miR-5581-3p hsa-miR-5692b hsa-miR-5692c hsa-miR-585-3p hsa-miR-6085 hsa-miR-6744-5p
hsa-miR-6789-3p hsa-miR-6813-5p hsa-miR-6826-5p hsa-miR-6883-3p hsa-miR-7-1-3p hsa-miR-7-5p hsa-miR-9-3p
